Organism: Rattus norvegicus
Source: Gene Ontology annotations
Aspect: biological process
Evidence codes: IBA biological aspect of ancestor

Genes annotated directly (3):
- Dkc1 (dyskerin pseudouridine synthase 1): involved in, IBA
- Nop10 (NOP10 ribonucleoprotein): involved in, IBA
- Nop10l1 (NOP10 ribonucleoprotein like 1): involved in, IBA

GO term: snRNA pseudouridine synthesis
The intramolecular conversion of uridine to pseudouridine in an snRNA molecule.
Identifier: GO:0031120
Parent terms: is a pseudouridine synthesis; is a snRNA modification
